GO term: astrocyte-dopaminergic neuron signaling
Species: Bos taurus
Database: Gene Ontology annotations
Description: Cell-cell signaling that mediates the transfer of information from an astrocyte to a dopaminergic neuron.
Identifier: GO:0036520
Synonyms: astrocyte-dopaminergic neuron cell signaling
Parent terms: is a glial cell-neuron signaling
Aspect: biological process
Evidence codes: IEA electronic annotation

Genes annotated directly (1):
- WNT1 (Wnt family member 1): involved in, IEA
